HP_VERTICAL_NYSTAGMUS
Homo sapiens, MSigDB 2026.2.Hs, Human Phenotype Ontology

Vertical nystagmus. Vertical nystagmus may present with either up-beating or down-beating eye movements or both. When present in the straight-ahead position of gaze it is referred to as upbeat nystagmus or downbeat nystagmus. [https://orcid.org/0000-0002-0736-9199]

Exact source: HP:0010544

Members (25):
- AHDC1 (AT-hook DNA binding motif containing 1)
- ALX4 (ALX homeobox 4)
- ANO10 (anoctamin 10)
- ATP1A2 (ATPase Na+/K+ transporting subunit alpha 2)
- CACNA1A (calcium voltage-gated channel subunit alpha1 A)
- COQ2 (coenzyme Q2, polyprenyltransferase)
- DAGLA (diacylglycerol lipase alpha)
- ECHS1 (enoyl-CoA hydratase, short chain 1)
- FASTKD5 (FASTK mitochondrial RNA regulator 5)
- FAT2 (FAT atypical cadherin 2)
- FGF14 (fibroblast growth factor 14)
- INPP4A (inositol polyphosphate-4-phosphatase type I A)
- MRE11 (MRE11 double strand break repair nuclease)
- NDUFS8 (NADH:ubiquinone oxidoreductase core subunit S8)
- PET100 (PET100 cytochrome c oxidase chaperone)
- PEX5 (peroxisomal biogenesis factor 5)
- PIGN (phosphatidylinositol glycan anchor biosynthesis class N)
- PIGQ (phosphatidylinositol glycan anchor biosynthesis class Q)
- PLA2G6 (phospholipase A2 group VI)
- PRRT2 (proline rich transmembrane protein 2)
- RFC1 (replication factor C subunit 1)
- SCN1A (sodium voltage-gated channel alpha subunit 1)
- TMEM106B (transmembrane protein 106B)
- TTBK2 (tau tubulin kinase 2)
- TTR (transthyretin)
